Organism: Aspergillus nidulans FGSC A4
Source: Gene Ontology annotations
Aspect: molecular function
Evidence codes: IEA electronic annotation

Genes annotated directly (2):
- ANIA_01105: enables, IEA
- tim50: enables, IEA

GO term: mitochondrial signal sequence receptor activity
Binding to a mitochondrial targeting sequence, a short stretch of amino acids found in a protein that acts as a signal to localize the protein to the mitochondrion.
Identifier: GO:0140436
Parent terms: is a signal sequence receptor activity
